Organism: Homo sapiens
Source: DSigDB
Evidence: approved drug, PubChem bioassay activity

Targets (58):
- NR3C1 (nuclear receptor subfamily 3 group C member 1): Potency 0.5623 uM; Potency 1.0 uM
- NPY1R (neuropeptide Y receptor Y1)
- NCOA3 (nuclear receptor coactivator 3)
- CYP2C9 (cytochrome P450 family 2 subfamily C member 9)
- RORC (RAR related orphan receptor C): IC50 2.0 uM; Potency 9.4392 uM
- GALR3 (galanin receptor 3)
- CYP3A4 (cytochrome P450 family 3 subfamily A member 4)
- MDM4 (MDM4 regulator of p53)
- ATP1A3 (ATPase Na+/K+ transporting subunit alpha 3)
- NOD1 (nucleotide binding oligomerization domain containing 1)
- INS (insulin)
- IDH1 (isocitrate dehydrogenase (NADP(+)) 1): Potency 0.2311 uM
- NR5A2 (nuclear receptor subfamily 5 group A member 2)
- TNFSF10 (TNF superfamily member 10)
- IL1B (interleukin 1 beta)
- MDM2 (MDM2 proto-oncogene)
- KLF5 (KLF transcription factor 5)
- STAT3 (signal transducer and activator of transcription 3): IC50 1.862 uM
- ATP1A2 (ATPase Na+/K+ transporting subunit alpha 2)
- ATAD5 (ATPase family AAA domain containing 5): Potency 0.1635 uM; Potency 0.2593 uM
- FXYD2 (FXYD domain containing ion transport regulator 2)
- NCOA1 (nuclear receptor coactivator 1)
- HTR5A (5-hydroxytryptamine receptor 5A)
- TNF (tumor necrosis factor): Potency 0.3758 uM
- NPY2R (neuropeptide Y receptor Y2)
- NFE2L2 (NFE2 like bZIP transcription factor 2): Potency 0.058 uM; Potency 0.13 uM
- GMNN (geminin DNA replication inhibitor): Potency 0.4109 uM
- HIF1A (hypoxia inducible factor 1 subunit alpha)
- DRD1 (dopamine receptor D1)
- RGS4 (regulator of G protein signaling 4): Potency 1.6834 uM
- OPRM1 (opioid receptor mu 1)
- AR (androgen receptor): Potency 0.0617 uM; Ratio Potency (uM) 0.1028 uM; Potency 0.1365 uM; AR Potency (uM) 0.258048 uM
- PTBP1 (polypyrimidine tract binding protein 1)
- CFTR (CF transmembrane conductance regulator)
- ATP1B2 (ATPase Na+/K+ transporting subunit beta 2)
- ATP1A1 (ATPase Na+/K+ transporting subunit alpha 1)
- ATP1B1 (ATPase Na+/K+ transporting subunit beta 1)
- STK33 (serine/threonine kinase 33)
- SLC6A3 (solute carrier family 6 member 3)
- OPRD1 (opioid receptor delta 1)
- TDP1 (tyrosyl-DNA phosphodiesterase 1): Potency 0.2986 uM; Potency 0.5174 uM; Potency 0.5957 uM; Potency 0.8414 uM
- CYP19A1 (cytochrome P450 family 19 subfamily A member 1)
- NOD2 (nucleotide binding oligomerization domain containing 2)
- NR2F2 (nuclear receptor subfamily 2 group F member 2)
- CYP1A2 (cytochrome P450 family 1 subfamily A member 2)
- CYP2C19 (cytochrome P450 family 2 subfamily C member 19)
- EPAS1 (endothelial PAS domain protein 1)
- CYP2D6 (cytochrome P450 family 2 subfamily D member 6 (gene/pseudogene))
- PAX8 (paired box 8): AC50_uM 0.414 uM
- MC4R (melanocortin 4 receptor)
- NCOA2 (nuclear receptor coactivator 2)
- TP53 (tumor protein p53): Potency 0.0678 uM; Ratio Potency (uM) 0.0678097 uM
- NR5A1 (nuclear receptor subfamily 5 group A member 1)
- MITF (melanocyte inducing transcription factor)
- ATP1A4 (ATPase Na+/K+ transporting subunit alpha 4)
- ATP1B3 (ATPase Na+/K+ transporting subunit beta 3)
- ESR1 (estrogen receptor 1): Potency 0.0531 uM; Potency 0.1693 uM; ER Potency (uM) 0.193508 uM; Potency 0.2171 uM
- APP (amyloid beta precursor protein)

Compound: digoxin
